Gene list: Ganglioside GD2 (d18:0/24:0)
Species: Homo sapiens
Database: Harmonizome dataset HMDB Metabolites of Enzymes
Link: http://www.hmdb.ca/metabolites/HMDB11847
Set type: metabolite
Association: protein-metabolite associations by manual literature curation
Measurement: association by literature curation

Genes (39):
- PIGP (phosphatidylinositol glycan anchor biosynthesis class P)
- PIGV (phosphatidylinositol glycan anchor biosynthesis class V)
- GPAA1 (glycosylphosphatidylinositol anchor attachment 1)
- PIGW (phosphatidylinositol glycan anchor biosynthesis class W)
- LBP (lipopolysaccharide binding protein)
- PIGC (phosphatidylinositol glycan anchor biosynthesis class C)
- PIGH (phosphatidylinositol glycan anchor biosynthesis class H)
- GLTPD2 (glycolipid transfer protein domain containing 2)
- PIGT (phosphatidylinositol glycan anchor biosynthesis class T)
- GBA2 (glucosylceramidase beta 2)
- CD1D (CD1d molecule)
- PIGK (phosphatidylinositol glycan anchor biosynthesis class K)
- CD1B (CD1b molecule)
- NPC2 (NPC intracellular cholesterol transporter 2)
- GBGT1 (globoside alpha-1,3-N-acetylgalactosaminyltransferase 1 (FORS blood group))
- PIGF (phosphatidylinositol glycan anchor biosynthesis class F)
- PIGX (phosphatidylinositol glycan anchor biosynthesis class X)
- B3GNT5 (UDP-GlcNAc:betaGal beta-1,3-N-acetylglucosaminyltransferase 5)
- PIGN (phosphatidylinositol glycan anchor biosynthesis class N)
- PIGS (phosphatidylinositol glycan anchor biosynthesis class S)
- PLEKHA8P1 (pleckstrin homology domain containing A8 pseudogene 1)
- PIGU (phosphatidylinositol glycan anchor biosynthesis class U)
- CPTP (ceramide-1-phosphate transfer protein)
- PIGO (phosphatidylinositol glycan anchor biosynthesis class O)
- PIGM (phosphatidylinositol glycan anchor biosynthesis class M)
- CD1E (CD1e molecule)
- PIGQ (phosphatidylinositol glycan anchor biosynthesis class Q)
- PIGL (phosphatidylinositol glycan anchor biosynthesis class L)
- PIGY (phosphatidylinositol glycan anchor biosynthesis class Y)
- PIGB (phosphatidylinositol glycan anchor biosynthesis class B)
- PIGZ (phosphatidylinositol glycan anchor biosynthesis class Z (Gwada blood group))
- CD1C (CD1c molecule)
- GM2A (ganglioside GM2 activator)
- PIGA (phosphatidylinositol glycan anchor biosynthesis class A)
- GLTP (glycolipid transfer protein)
- B3GALT5 (beta-1,3-galactosyltransferase 5)
- PIGG (phosphatidylinositol glycan anchor biosynthesis class G (EMM blood group))
- CD1A (CD1a molecule)
- PLEKHA8 (pleckstrin homology domain containing A8)
